Organism: Mus musculus
Source: Gene Ontology annotations
Aspect: biological process
Evidence codes: IEA electronic annotation; ISO sequence orthology; ISS sequence or structural similarity

Genes annotated directly (2):
- Ifi207 (interferon activated gene 207): involved in, ISO
- Trim11 (tripartite motif-containing 11): involved in, ISS; IEA; ISO

GO term: negative regulation of AIM2 inflammasome complex assembly
Any process that stops, prevents or reduces the frequency, rate or extent of AIM2 inflammasome complex assembly.
Identifier: GO:0140972
Parent terms: is a negative regulation of protein-containing complex assembly; is a regulation of AIM2 inflammasome complex assembly; part of negative regulation of inflammasome-mediated signaling pathway
Regulates: negatively regulates AIM2 inflammasome complex assembly
